# maturity

Organism: Homo sapiens
Source: Harmonizome dataset GeneRIF Biological Term Annotations
Set type: biological term
Association: gene-biological term associations from literature-supported statements describing functions of genes
Measurement: association by literature curation

Genes (21):
ADPGK, CD1D, CD209, CRH, ERCC2, FHIT, GCK, HNF1A, HNF4A, INS, ITGAX, LEPQTL1, MECP2, PAX4, PAX5, PDZD2, PLCB1, PRDM1, SLC30A8, TCF7L2, XRCC1
